# UCAAGUA

Organism: Mus musculus
Source: miEAA, miRBase Seed family mature

microRNAs (2):
- mmu-miR-26a-5p
- mmu-miR-26b-5p
